IFNW1 (Homo sapiens): relations recorded in curated interaction databases

IFNW1 interacts with ACP3 (BioGRID) [PMID 33961781]; APP (BioGRID) [PMID 21832049]; ATF2 (BIND) [PMID 15546613]; DNMT1 (BIND) [PMID 15870696]; E2F1 (BIND) [PMID 11799067]; E2F4 (BIND) [PMID 11799067, 15525513, 15782160]; IFNAR1 (IntAct/HPRD) [PMID 1834641, 21854986]; IFNAR2 (IntAct) [PMID 21854986]; ISG15 (IntAct/BioGRID) [PMID 28514442, 33961781]; JUN (BIND) [PMID 15546613]; MECP2 (BIND) [PMID 14633992, 15870696]; NCOR1 (BIND) [PMID 15729358]; NCOR2 (BIND) [PMID 15729358]; PIAS2 (BIND) [PMID 15580267]; POLR2A (BIND) [PMID 15899964]; RBL2 (BIND) [PMID 15525513]; S100P (BioGRID) [PMID 36233301]; SEMG1 (BioGRID) [PMID 33961781]; SEMG2 (BioGRID) [PMID 33961781]; TAF1 (BIND) [PMID 15899964].
IFNW1 is in a complex with IFNAR1 (IntAct/CORUM) [PMID 14681455, 15561601, 21854986, 23046138, 30936491]; IFNAR2 (IntAct/CORUM) [PMID 14681455, 15561601, 21854986, 23046138, 30936491]; JAK1 (IntAct) [PMID 14681455, 15561601, 23046138, 30936491]; TYK2 (IntAct) [PMID 14681455, 15561601, 23046138, 30936491].